Gene list: GOCC_LAMININ_TRIMER
Species: Homo sapiens
Database: MSigDB 2026.2.Hs, GO cellular component
Description: laminin trimer
Exact source: GO:0043256

Members (13):
LAMA1, LAMA2, LAMA3, LAMA4, LAMA5, LAMB1, LAMB2, LAMB3, LAMB4, LAMC1, LAMC2, LAMC3, NTN4
